Organism: Homo sapiens
Source: Gene Ontology annotations
Aspect: biological process
Evidence codes: IBA biological aspect of ancestor; IMP mutant phenotype

Genes annotated directly (1):
- ZNF365 (zinc finger protein 365): involved in, IMP PMID:23966166; IBA

Further genes annotated to more specific terms (1):
DYNLL1

GO term: regulation of DNA strand resection involved in replication fork processing
Any process that modulates the frequency, rate or extent of DNA strand resection involved in replication fork processing.
Identifier: GO:0110026
Parent terms: is a regulation of DNA metabolic process
Regulates: regulates DNA strand resection involved in replication fork processing
Child terms with annotated genes: negative regulation of DNA strand resection involved in replication fork processing (1)
